# peritoneum

Organism: Mus musculus
Source: Alliance of Genome Resources curated wild-type expression
Aspect: anatomical structure

Genes expressed here (42):
- Abr (active BCR-related gene): (TS23, RNA in situ) PMID:21267068
- Adam12 (ADAM metallopeptidase domain 12): (TS23, RNA in situ) PMID:21267068
- Adamtsl5 (ADAMTS-like 5): (TS24, immunohistochemistry) PMID:23010571
- Aldh1a2 (aldehyde dehydrogenase family 1, subfamily A2): (TS18, RNA in situ) PMID:22387209; (TS20, RNA in situ) PMID:22387209; 1 more
- Angptl1 (angiopoietin-like 1): (TS23, RNA in situ) PMID:21267068
- Ar (androgen receptor): (TS25, immunohistochemistry) PMID:11735006; (TS26, immunohistochemistry) PMID:11735006
- Bcl6 (B cell leukemia/lymphoma 6): (TS28, northern) PMID:7478591
- Cdh3 (cadherin 3): (TS19, immunohistochemistry) PMID:8955792; (TS20, immunohistochemistry) PMID:8955792; 1 more
- Ceacam1 (CEA cell adhesion molecule 1): (TS23, RNA in situ) PMID:2133556; (TS26, RNA in situ) PMID:2133556
- Col5a2 (collagen, type V, alpha 2): (TS20, RNA in situ) PMID:1297453
- Colec12 (collectin sub-family member 12): (TS23, RNA in situ) PMID:21267068
- Cxcl12 (C-X-C motif chemokine ligand 12): (TS24, immunohistochemistry) PMID:18648536
- Dpp4 (dipeptidylpeptidase 4): (TS23, RNA in situ) PMID:21267068
- Egr1 (early growth response 1): (TS17, RNA in situ) PMID:7609158
- Ephb6 (Eph receptor B6): (TS23, RNA in situ) PMID:21267068
- Fap (fibroblast activation protein): (TS23, RNA in situ) PMID:21267068
- Fras1 (Fraser extracellular matrix complex subunit 1): (TS23, RNA in situ) PMID:21267068
- Frem2 (Fras1 related extracellular matrix protein 2): (TS23, RNA in situ) PMID:21267068
- Frmd5 (FERM domain containing 5): (TS23, RNA in situ) PMID:21267068
- Itga3 (integrin alpha 3): (TS23, RNA in situ) PMID:21267068
- Itga8 (integrin alpha 8): (TS23, RNA in situ) PMID:21267068
- Krt19 (keratin 19): (TS23, RNA in situ) PMID:21267068
- Lrrn4 (leucine rich repeat neuronal 4): (TS23, RNA in situ) PMID:21267068
- Lyz2 (lysozyme 2): (TS19, RNA in situ) PMID:10381505
- Megf6 (multiple EGF-like-domains 6): (TS23, RNA in situ) PMID:21267068
- Nell2 (NEL-like 2): (TS23, RNA in situ) PMID:21267068
- Nnat (neuronatin): (TS23, RNA in situ) PMID:21267068
- Pkdcc (protein kinase domain containing, cytoplasmic): (TS22, knock-in reporter) PMID:19465597
- Podxl (podocalyxin-like): (TS23, RNA in situ) PMID:21267068
- Ppp1r1a (protein phosphatase 1, regulatory inhibitor subunit 1A): (TS25, immunohistochemistry) PMID:10960791
- Ptprk (protein tyrosine phosphatase receptor type K): (TS22, RNA in situ) PMID:9510027
- Rxfp2 (relaxin/insulin-like family peptide receptor 2): (TS23, RNA in situ) PMID:21267068
- Sema3d (sema domain, immunoglobulin domain (Ig), short basic domain, secreted, (semaphorin) 3D): (TS23, RNA in situ) PMID:21267068
- Serpinb2 (serine (or cysteine) peptidase inhibitor, clade B, member 2): (TS28, immunohistochemistry) PMID:8902998
- Srpx2 (sushi-repeat-containing protein, X-linked 2): (TS23, RNA in situ) PMID:21267068
- Syne2 (spectrin repeat containing, nuclear envelope 2): (TS23, RNA in situ) PMID:21267068
- Tgfbi (transforming growth factor, beta induced): (TS25, RNA in situ) PMID:10913330; (TS22, RNA in situ) PMID:10913330; 1 more
- Thbd (thrombomodulin): (TS28, immunohistochemistry) PMID:28306049; (TS26, immunohistochemistry) PMID:28306049
- Tm4sf5 (transmembrane 4 superfamily member 5): (TS23, RNA in situ) PMID:21267068
- Upk3b (uroplakin 3B): (TS28, RNA in situ) PMID:25389758; (TS20, RNA in situ) PMID:25389758; 2 more
- Wnt2b (wingless-type MMTV integration siteWNT): (TS21, RNA in situ) PMID:11507767
- Zfp750 (zinc finger protein 750): (TS23, RNA in situ) PMID:21267068

Further genes annotated to more specific terms (11):
Capn6 Fbln2 Fmo2 Fmod Ltbp1 Muc16 Sned1 Stmn2 Tgm2 Upk1b Wt1

Identifier: EMAPA:16139
Parent terms: is a mesothelium; part of peritoneal component
Child terms with annotated genes: peritoneum parietal mesothelium (3); peritoneum visceral mesothelium (6); greater sac mesothelium (11); omental bursa mesothelium (6)
